# Variegate Porphyria

Organism: Homo sapiens
Source: DisGeNET, all sources
Class: Disease or Syndrome

Score 0.3 or more (2):
PPOX, HFE

Score below 0.1, mostly text-mined (19):
HMBS, FECH, CPOX, ALAS1, AQP2, BUB1B, CAT, CCN1, MST1, OTX2, ABCB1, SERPINA1, RDH5, UROD, CDC23, NDC80, KCNIP3, FOXP3, DLL4

UMLS: C0162532
